Organism: Rattus norvegicus
Source: SMPDB, Enrichment Map gene sets
Note: members projected from human orthologs

Genes (3):
- Glo1 (glyoxalase 1)
- Hagh (hydroxyacyl glutathione hydrolase)
- Ldhd (lactate dehydrogenase D)

Pathway: Pyruvaldehyde Degradation
Identifier: SMP0000459
